Organism: Xenopus tropicalis
Source: Alliance of Genome Resources disease annotations
Evidence codes: IEA electronic annotation

Associated genes (1):
- per3 (period circadian regulator 3): implicated via orthology, IEA based on PER3 (Hsa)

Disease: advanced sleep phase syndrome 3
An advanced sleep phase syndrome that has material basis in heterozygous mutation in the PER3 gene on chromosome 1p36.23.
Identifier: DOID:0110013
Synonyms: familial advanced sleep phase syndrome 3; FASPS3; PER3-RELATED CONDITION
Parent terms: is a advanced sleep phase syndrome; is a genetic disease
